mesodermal cell fate specification
Mus musculus, Gene Ontology annotations

The cell fate determination process in which a cell becomes capable of differentiating autonomously into a mesoderm cell in an environment that is neutral with respect to the developmental pathway; upon specification, the cell fate can be reversed.

Identifier: GO:0007501
Synonyms: mesoderm cell fate specification
Parent terms: is a cell fate specification; part of mesodermal cell fate commitment
Child terms with annotated genes: axial mesodermal cell fate specification (1)
Aspect: biological process
Evidence codes: IDA direct assay

Genes annotated directly (4):
- Eya1 (EYA transcriptional coactivator and phosphatase 1): involved in, IDA PMID:17785448
- Hoxa11 (homeobox A11): involved in, IDA PMID:17785448
- Pax2 (paired box 2): involved in, IDA PMID:17785448
- Six2 (sine oculis-related homeobox 2): involved in, IDA PMID:17785448

Further genes annotated to more specific terms (1):
- Nodal (nodal growth differentiation factor)
